Organism: Saccharomyces cerevisiae
Source: YeastCyc, ConsensusPathDB

Genes (4):
- EPT1 (bifunctional diacylglycerol cholinephosphotransferase/ethanolaminephosphotransferase)
- PCT1 (choline-phosphate cytidylyltransferase)
- CPT1 (diacylglycerol cholinephosphotransferase)
- CKI1 (bifunctional choline kinase/ethanolamine kinase CKI1)

Pathway: phospholipid biosynthesis (Kennedy pathway)
